APROBARBITAL
Homo sapiens, Probes & Drugs

Targets (10):
- CHRNA4 (cholinergic receptor nicotinic alpha 4 subunit): antagonist
- CHRNA7 (cholinergic receptor nicotinic alpha 7 subunit): antagonist
- GABRA1 (gamma-aminobutyric acid type A receptor subunit alpha1): potentiator
- GABRA2 (gamma-aminobutyric acid type A receptor subunit alpha2): potentiator
- GABRA3 (gamma-aminobutyric acid type A receptor subunit alpha3): potentiator
- GABRA4 (gamma-aminobutyric acid type A receptor subunit alpha4): potentiator
- GABRA5 (gamma-aminobutyric acid type A receptor subunit alpha5): potentiator
- GABRA6 (gamma-aminobutyric acid type A receptor subunit alpha6): potentiator
- GRIA2 (glutamate ionotropic receptor AMPA type subunit 2): antagonist
- GRIK2 (glutamate ionotropic receptor kainate type subunit 2): antagonist
